GO term: exon-exon junction complex
Species: Mus musculus
Database: Gene Ontology annotations
Description: A multi-subunit complex deposited by the spliceosome upstream of messenger RNA exon-exon junctions. The exon-exon junction complex provides a binding platform for factors involved in mRNA export and nonsense-mediated mRNA decay.
Identifier: GO:0035145
Synonyms: EJC; exon junction complex
Parent terms: is a nuclear protein-containing complex
Child terms with annotated genes: exon-exon junction subcomplex mago-y14 (3)
Aspect: cellular component
Evidence codes: IBA biological aspect of ancestor; IEA electronic annotation; ISO sequence orthology; ISS sequence or structural similarity

Genes annotated directly (22):
- Acin1 (apoptotic chromatin condensation inducer 1): colocalizes with, ISO
- Casc3 (exon junction complex subunit): is active in, ISO | part of, IEA; IBA; ISS; ISO
- Ccdc9 (coiled-coil domain containing 9): part of, ISS; ISO
- Eif4a3 (eukaryotic translation initiation factor 4A3): part of, ISS; ISO
- Eif4a3l1 (eukaryotic translation initiation factor 4A3 like 1): part of, ISO
- Eif4a3l2 (eukaryotic translation initiation factor 4A3 like 2): part of, ISO
- Magoh (mago homolog, exon junction complex core component): part of, IEA; ISO
- Magohb (mago homolog B, exon junction complex core component): part of, IEA; ISS; ISO
- Pnn (pinin): colocalizes with, ISO
- Pym1 (PYM homolog 1, exon junction complex associated factor): part of, ISS; IBA; IEA; ISO
- R3hcc1l (R3H domain and coiled-coil containing 1 like): colocalizes with, ISS; ISO
- Rbm8a (RNA binding motif protein 8a): part of, IBA; ISS; ISO
- Rbm8a2 (RNA binding motif protein 8A2): part of, IBA
- Sap18 (Sin3A-associated polypeptide 18): colocalizes with, ISO
- Smg6 (SMG6 nonsense mediated mRNA decay factor): colocalizes with, ISS; IEA; ISO
- Srsf1 (serine and arginine-rich splicing factor 1): colocalizes with, IEA; ISO
- Tdrd3 (tudor domain containing 3): colocalizes with, ISS; IEA; ISO
- Thrap3 (thyroid hormone receptor associated protein 3): colocalizes with, ISS; IEA; ISO
- Upf1 (UPF1 RNA helicase and ATPase): part of, IEA; ISO
- Upf2 (UPF2 regulator of nonsense transcripts homolog (yeast)): part of, IBA; IEA; ISO
- Upf3a (UPF3 regulator of nonsense transcripts homolog A (yeast)): part of, IEA
- Upf3b (UPF3 regulator of nonsense transcripts homolog B (yeast)): part of, IEA; ISO

Genes annotated directly: colocalizes with, ISO | part of, ISO (4):
Alyref, Alyref2, Alyreffm1, Alyreffm3
